DNA transposition
Homo sapiens, Gene Ontology annotations

A type of transposition in which a transposable element (transposon) is moved to another part of a genome, either by a cut-and-paste mechanism or a replicative mechanism.

Identifier: GO:0006313
Synonyms: Class II transposition; transposition, DNA-mediated
Parent terms: is a DNA recombination; is a transposition
Child terms with annotated genes: non-replicative DNA transposition (1)
Aspect: biological process
Evidence codes: IBA biological aspect of ancestor; IDA direct assay; IEA electronic annotation

Genes annotated directly (2):
- A0AAQ5BHU3: involved in, IEA
- THAP9 (THAP domain containing 9): involved in, IDA PMID:23349291; IBA

Further genes annotated to more specific terms (1):
- PGBD5 (piggyBac transposable element derived 5)
